BCKDHB (Homo sapiens): relations recorded in curated interaction databases

BCKDHB interacts with ACBD3 (IntAct) [PMID 23572552]; AMBRA1 (BioGRID) [PMID 30166453]; ASPH (BioGRID) [PMID 31536960]; ATP2A2 (BioGRID) [PMID 31536960]; ATP6V1A (BioGRID) [PMID 31536960]; BCKDHA (BIND/IntAct/DIP/BioGRID) [PMID 10745006, 12902323, 15166214, 15576032, 17098196, 28514442 and 1 more]; BRD1 (BioGRID) [PMID 31753913]; CANX (BioGRID) [PMID 31536960]; CAVIN1 (BioGRID) [PMID 31536960]; CD1A (BioGRID) [PMID 33961781]; CD3D (BioGRID) [PMID 33961781]; CEACAM8 (BioGRID) [PMID 33961781]; CEP135 (IntAct) [PMID 35709258]; CLPP (BioGRID) [PMID 31056398, 32628020]; COMT (BioGRID) [PMID 31536960]; CUL3 (IntAct/BioGRID) [PMID 21145461]; CYC1 (BioGRID) [PMID 31536960]; DBT (IntAct/BioGRID) [PMID 28514442, 33961781]; DNAJB5 (BioGRID) [PMID 33957083]; E2F1 (BIND) [PMID 12808131]; ETFDH (BioGRID) [PMID 31536960]; FAF2 (BioGRID) [PMID 26389662]; GPIHBP1 (BioGRID) [PMID 33961781]; HCST (BioGRID) [PMID 33961781]; HDAC6 (IntAct/BioGRID) [PMID 26496610].
BCKDHB interacts with HK1 (BioGRID) [PMID 31536960]; HSCB (IntAct/BioGRID) [PMID 28380382]; HSPD1 (IntAct/BioGRID) [PMID 29568061]; HTT (BioGRID) [PMID 35831314]; KATNIP (IntAct) [PMID 26714646]; LARS2 (IntAct/BioGRID) [PMID 28514442]; LRP1 (IntAct/BioGRID) [PMID 28514442, 33961781]; LRPPRC (BioGRID) [PMID 31536960]; LTK (IntAct/BioGRID) [PMID 35384245]; MARS2 (BioGRID) [PMID 33961781]; MAX (BIND) [PMID 12808131]; MYC (BIND) [PMID 12808131]; NDUFA9 (BioGRID) [PMID 31536960]; NDUFS1 (BioGRID) [PMID 31536960]; NDUFS3 (BioGRID) [PMID 31536960]; NDUFV1 (BioGRID) [PMID 31536960]; NMRAL1 (BioGRID) [PMID 31796584]; NNT (BioGRID) [PMID 31536960]; NR2C2 (BioGRID) [PMID 30463901]; OPTN (BioGRID) [PMID 31723608]; P4HA1 (BioGRID) [PMID 31536960]; PDK1 (IntAct/BioGRID) [PMID 29568061]; POLB (IntAct/BioGRID) [PMID 26186194, 28514442, 33961781]; POLL (IntAct/BioGRID) [PMID 27173435]; PON2 (BioGRID) [PMID 31536960].
BCKDHB interacts with POR (BioGRID) [PMID 31536960]; PPM1K (IntAct/BioGRID) [PMID 26186194, 27499296, 27880917, 28514442, 33961781]; PPP6C (IntAct/BioGRID) [PMID 28330616]; PPT1 (BioGRID) [PMID 26217791]; PTPN11 (IntAct) [PMID 35384245]; S100A2 (BioGRID) [PMID 33961781]; S100A4 (BioGRID) [PMID 33961781]; SLC25A13 (BioGRID) [PMID 31536960]; SP100 (BioGRID) [PMID 31753913]; TAF1 (BIND) [PMID 12808131]; TCF25 (IntAct/BioGRID) [PMID 28514442, 33961781]; TPP1 (BioGRID) [PMID 31536960]; TRAV20 (BioGRID) [PMID 33961781]; TRIM33 (BioGRID) [PMID 31753913]; TRIM67 (BioGRID) [PMID 36215168]; TTC5 (BioGRID) [PMID 33961781]; UQCRC1 (BioGRID) [PMID 31536960]; UQCRC2 (BioGRID) [PMID 31536960]; VCAM1 (BioGRID) [PMID 33961781]; VCP (BioGRID) [PMID 31536960]; ZNF785 (IntAct/BioGRID) [PMID 28514442, 33961781]; ZRANB1 (BioGRID) [PMID 33853758].
BCKDHB is affected by (R)-lipoate (IntAct) [PMID 3593587, 10745006, 14681455, 17329260]; FAD(3-) (IntAct) [PMID 3593587, 10745006, 14681455, 17329260]; thiamine(1+) diphosphate(3-) (IntAct) [PMID 3593587, 10745006, 14681455, 17329260].
BCKDHB is in a complex with BCKDHA (IntAct) [PMID 3593587, 10745006, 14681455, 17329260]; DBT (IntAct) [PMID 3593587, 10745006, 14681455, 17329260]; DLD (IntAct) [PMID 3593587, 10745006, 14681455, 17329260].